# Prostatic Neoplasms, Castration-Resistant

Organism: Homo sapiens
Source: Comparative Toxicogenomics Database

Marker or mechanism genes (9):
- CENPK (centromere protein K): PMID 29581250
- TRIM24 (tripartite motif containing 24): PMID 27238081
- AR (androgen receptor): PMID 18985049, 24740322, 28500234, 28757136
- AKR1C3 (aldo-keto reductase family 1 member C3): PMID 25555457
- CD46 (CD46 molecule): PMID 30185663
- ASF1B (anti-silencing function 1B histone chaperone): PMID 29581250
- KDM1A (lysine demethylase 1A): PMID 29581250
- ZNF217 (zinc finger protein 217): PMID 29581250
- ZNF367 (zinc finger protein 367): PMID 29581250

Identifier: MESH:D064129
